Group 2 innate lymphoid cell, Pancreas, Pancreatic Ductal Adenocarcinoma
Mus musculus, CellMarker 2.0

Cell Ontology: CL:0001069
Papers: ILC2s amplify PD-1 blockade by activating tissue-specific cancer immunity. Nature 2020 (PMID 32076273)
Tissue: Pancreas
Condition: Pancreatic Ductal Adenocarcinoma

Marker genes (3):
- Gata3 (GATA binding protein 3): experiment (PMID 32076273)
- IL33R: experiment (PMID 32076273)
- Il1rl1 (interleukin 1 receptor-like 1): experiment (PMID 32076273)
